Organism: Homo sapiens
Source: KEA3, ARCHS4.coexp library
Content: genes co-expressed with the kinase across public RNA-seq samples

Co-expressed genes (300):
SCRG1, HLTF, NAALADL2, REV3L, TANC1, SESN3, GTF2H2C, TTC8, NHSL1, GPHN, SAR1B, AMACR, PRMT5P1, TNKS, SRGAP2B, CCDC169, RGSL1, HACE1, GPR137C, CNR1, LSAMP, MYO6, GRB10, RDX, SLITRK2,
FAM110B, LIMCH1, NFIA, RPAP2, ZEB1, IFT81, TMEM67, NXNL2, POGZ, CFAP221, UBE2Q2P2, CSNK1A1, WNK3, CCDC14, PPFIA2, FOXL2NB, LCLAT1, MPV17, ZNF471, DELEC1, CHD9, PCDH11Y, CAPS2, KCNN2, OR1L4,
FBXL17, OR11J5P, PDS5B, TAS2R4, NADK2, ZNF814, GARNL3, AIDA, GULP1, DCUN1D4, APC, KCNV1, RNF10P1, GTF2H2, SOX6, BBS2, UBA6, TEX9, ZNF570, ETNK1, TTC3, MME, SLITRK3, TBX3, MAP1B,
DPYSL2, FKBP9, MORF4L1, FAM114A1, ANKRD10, RBMS3, MPDZ, PON2, LRRC49, NREP, PDZRN4, PIK3R3, ATP1B2, DDAH1, LRP6, CFAP69, FOXG1, GRIK2, SH3RF1, SLC35F1, CDC42BPA, PTPRZ1, ICA1L, NBEAP1, SNTB2,
ADGRB3, INHA, MMS22L, TIGD1, ETNPPL, TTLL7, GUSBP3, USP9YP28, NINL, SGCB, PCDHGA8, ANKRD20A19P, SHC4, SBF2, RFTN2, MPPED2, ZKSCAN1, TMEM47, WIPF3, RANBP3L, SLC35F5, LIX1, SOX11, CCDC144A, ZNF658,
STRN3, SAR1A, MAGI1, TRMT9B, FATE1, KANSL1L, OR51E2, SLC22A25, CRB1, OPRK1, LRCH2, CAMK2D, MAOA, NPAS3, GALR1, CDH2, HTN1, TCTN1, PTGR2, KDM6A, OCLN, TTC6, TRIM60P11Y, ETF1P3, KCNT2,
CBX5, STXBP5L, SRGAP2C, CARMIL1, AASS, SLC1A3, TJP1, ENAH, SRSF6, IGFL4, NKX3-1, ADGRV1, MAGED1, GTF2H2B, ZNF286B, AGO3, ASB3, CACNB2, FBXO48, NCAM2, PIAS2, SEC61A2, STEAP2, NFIX, IQCK,
CDS1, ZNF716, IGDCC4, MMP16, EPHA6, CYP46A1, HOXB13, NPAP1, PRAC1, JAM2, STEAP1, BARD1, MRPS33P3, SEPTIN11, USP54, DSEL, DOCK7, MAGI2, GLYATL1P2, VPS26AP1, GAPDHP54, SLC30A4, NRXN1, ARID2, FAT4,
TEX35, BCL9P1, MARCKS, TULP4, ZNF677, TUB, SORCS1, GRIA1, ZDHHC15, ZNF286A, SGCE, MRPL3P1, AKR1B15, CCDC30, SPON2, USP9Y, RPL21P32, PIN1, ZNF713, CHPT1, MARCHF6, CATSPER2, MANEA, SANBR, INTU,
NLGN4Y, FAM171B, ST7, RANBP17, PRUNE2, PLEKHH2, FOXA1, FGF12, MBOAT2, FER, CPNE3, MIPOL1, GABRA2, ATP6V1G1P7, SELENBP1, WSB2, DTNA, ZNF532, DBT, BMPR1B, ATRX, RO60, TLCD5, MTCO1P44, ZNF280D,
DZIP1, PUS7L, HEPN1, MBD5, AR, TCF4, LCA5, FOXRED2, PTBP2, NLGN1, ARHGEF26, SLC1A2, ARHGAP28, GSTA4, CALHM5, TBL1XR1, RYR3, CEP112, ZNF883, RUFY2, NETO1, CKB, ADGRG6, DAAM1, SCD5,
FOLH1, CABP4, SEMA6D, SNTG1, ZNF37A, FAM228B, ARMCX2, CBR4, TCF23, PFN2, UGGT2, LDOC1, SPATA6L, ARB2A, ACACA, CALD1, EFCAB6, ZSCAN30, ZNF674, ALDH6A1, SORD, ARFGEF3, EXTL2, ADAMTS1, MIA3

Kinase: PRKD1 (protein kinase D1)
